# abnormal thymus cell ratio

Organism: Mus musculus
Source: Mouse Genome Informatics, Mammalian Phenotype annotations of single-gene genotypes

deviation from the standard ratios of thymocyte subpopulations compared to control samples

Genes whose perturbation gives this phenotype (19):
- Cbfb (core binding factor beta): Cbfb<tm2.1Spe>/Cbfb<tm2.1Spe> PMID:16940420; Cbfb<tm1Spe>/Cbfb<tm2.1Spe> PMID:16940420
- Cbl (Cbl proto-oncogene): Cbl<tm1Ddlb>/Cbl<tm1Ddlb> PMID:9671496
- Dock10 (dedicator of cytokinesis 10): Dock10<tm1a(EUCOMM)Hmgu>/Dock10<tm1a(EUCOMM)Hmgu> PMID:25729399
- Dock11 (dedicator of cytokinesis 11): Dock11<tm1.1Mmar>/Dock11<tm1.1Mmar> PMID:25729399
- Fasl (Fas ligand): Fasl<del1Hong>/Fasl<del1Hong> PMID:16935260
- Il15 (interleukin 15): Il15<tm1Imx>/Il15<tm1Imx> PMID:16880398
- Irf1 (interferon regulatory factor 1): Irf1<tm1Cwe>/Irf1<tm1Cwe> PMID:8885869
- Itk (IL2 inducible T cell kinase): Itk<tm1Litt>/Itk<tm1Litt> PMID:16880398
- Jak3 (Janus kinase 3): Jak3<tm1Ljb>/Jak3<tm1Ljb> PMID:9016869
- Jarid2 (jumonji and AT-rich interaction domain containing 2): Jarid2<jumonji>/Jarid2<jumonji> PMID:9376320
- Lat (linker for activation of T cells): Lat<tm3.1Mal>/Lat<tm3.1Mal> PMID:12970761; Lat<tm4.1Mal>/Lat<tm4.1Mal> PMID:12970761
- Map3k14 (mitogen-activated protein kinase kinase kinase 14): Map3k14<tm1.2Gne>/Map3k14<tm1.2Gne> PMID:26116508
- Ncaph2 (non-SMC condensin II complex, subunit H2): Ncaph2<nes>/Ncaph2<nes> PMID:17640884
- Nfkb2 (nuclear factor of kappa light polypeptide gene enhancer in B cells 2, p49/p100): Nfkb2<Lym1>/Nfkb2<Lym1> PMID:18025196
- Pfdn1 (prefoldin 1): Pfdn1<Gt(GTR1.3)1Rul>/Pfdn1<Gt(GTR1.3)1Rul> PMID:18566413
- Rassf5 (Ras association (RalGDS/AF-6) domain family member 5): Rassf5<tm1Kina>/Rassf5<tm1Kina> PMID:15361866
- Tnfsf11 (tumor necrosis factor (ligand) superfamily, member 11): Tnfsf11<tm1Ywc>/Tnfsf11<tm1Ywc> PMID:22836362
- Tsc22d3 (TSC22 domain family, member 3): Tsc22d3<tm1.2Hum>/Y PMID:22556341
- Zap70 (zeta-chain (TCR) associated protein kinase): Zap70<m1Saka>/Zap70<m1Saka> PMID:19841086; Zap70<tm2.1Weis>/Zap70<tm2.1Weis> PMID:19841086

Identifier: MP:0008827
Synonyms: abnormal thymic cell ratio
Parent terms: is a abnormal thymus morphology
